Set: Follicular Lymphoma
Species: Homo sapiens
Database: Enrichr library MAGMA Drugs and Diseases
Set type: genes mapped to variants associated with a trait
Resource: https://github.com/nybell/drugsets/tree/main/DATA/GENESETS

Genes (18):
PIK3CA, PIK3CD, ERBB2, PIK3R6, PIK3C2G, PIK3C3, PIK3CB, PIK3R4, PIK3C2A, PIK3C2B, MTOR, PIK3R2, PIK3CG, KRAS, PIK3R3, PIK3R5, PIK3R1, PTEN
